Kinase: PAK6 (p21 (RAC1) activated kinase 6)
Species: Homo sapiens
Database: KEA3, prePPI library
Content: binding partners predicted by PrePPI

Interacting proteins (299):
ABL1, ABL2, ACVR1, ACVR1C, AKT1, AKT2, AKT3, ALK, ANKK1, ANKRD13C, APP, AR, ARAF, ASB10, ASB12, ASB18, ATM, AURKA, BMPR1A, BMPR1B, BMX, BRAF, BRSK1, BRSK2, CAMK1,
CAMK2A, CAMKK1, CAMKK2, CAMKV, CAPN1, CCNA2, CCNB1, CCND1, CCND2, CCND3, CCNE1, CCNF, CCNP, CCNT1, CCNY, CDC42, CDC42BPA, CDC42BPB, CDC42BPG, CDK1, CDK10, CDK11A, CDK11B, CDK13, CDK14,
CDK18, CDK2, CDK3, CDK4, CDK5, CDK5R1, CDK5R2, CDK6, CDK7, CDK9, CHEK1, CHEK2, CIT, CNPPD1, CNTD1, COBL, CSNK1A1, CSNK1D, CSNK1E, CSNK2A1, CSNK2A3, DAPK1, DAPK2, DAPK3, DCLK1,
DLX3, DMPK, DNAI2, DYRK1A, DYRK1B, EGFR, EIF2AK3, EP300, EPHA1, EPHA10, EPHA2, EPHA4, EPHB1, EPHB2, EPHB6, ERBB2, ERBB3, ERN2, ESR1, FEM1A, FGFR2, FGFR3, GAK, GNB2, GNB4,
GRK1, GRK2, GRK5, GRK7, GSG1L, GSK3A, GSK3B, HIPK4, HRAS, HSP90AA1, HSP90AB1, IKBKB, IKBKE, ILK, IRAK1, ITK, JAK2, JAK3, KALRN, KSR1, KSR2, LATS1, LIMK1, LIMK2, LMTK1,
LNX1, LRRK1, LRRK2, LYN, MAK, MAP2K1, MAP2K2, MAP2K3, MAP2K7, MAP3K1, MAP3K10, MAP3K11, MAP3K14, MAP3K15, MAP3K2, MAP3K20, MAP3K21, MAP3K3, MAP3K4, MAP3K5, MAP3K6, MAP3K7, MAP3K9, MAP4K2, MAP4K3,
MAPK1, MAPK11, MAPK12, MAPK13, MAPK14, MAPK3, MAPK4, MAPK6, MAPK8IP3, MAPKAPK5, MARK1, MARK2, MARK3, MARK4, MAST1, MAST3, MAST4, MATK, MDM2, MINK1, MKNK2, MOS, MYC, MYO3B, NEK1,
NEK10, NEK11, NEK2, NEK3, NEK4, NEK5, NEK6, NEK8, NEK9, NLK, NOTCH1, NRBP1, NRBP2, NRK, OXSR1, PAK1, PAK2, PAK3, PAK4, PAK5, PDPK1, PHACTR3, PHKG1, PHKG2, PKM,
PKMYT1, PKN1, PKN3, PLA2G6, PLK1, PLK3, PLK5, PNCK, PPP1R16A, PPP1R27, PRKAA1, PRKAA2, PRKAB1, PRKACA, PRKACB, PRKACG, PRKAR1B, PRKAR2A, PRKAR2B, PRKCA, PRKCB, PRKCD, PRKCE, PRKCG, PRKCI,
PRKCQ, PRKCZ, PRKD1, PRKD2, PRKX, PRP4K, PSKH2, PTK2, PTK2B, PTK6, RAC1, RAD23A, RAD23B, RAF1, RASD2, RBL1, RET, RHOJ, RIPK1, ROCK1, ROCK2, RPS6KA1, RPS6KA2, RPS6KA3, RPS6KA4,
RPS6KB1, RPS6KB2, RPS6KL1, SEMA3B, SFN, SLK, SNX2, SPEG, SPOPL, SRC, SRMS, SRPK1, SRPK2, STAT1, STK11, STK16, STK17A, STK24, STK25, STK3, STK32A, STK32B, STK32C, STK36, STK38,
STK38L, STK4, STYK1, SYK, TAOK1, TAOK2, TESK1, TGFBR1, TNIK, TNK2, TNNI3K, TPD52L1, TRIB3, TSSK2, ULK2, ULK3, WDFY1, WDFY2, WNK2, YWHAB, YWHAE, YWHAG, YWHAQ, YWHAZ
